Organism: Homo sapiens
Source: Harmonizome dataset CTD Gene-Chemical Interactions
Set type: chemical
Association: gene-chemical associations by manual literature curation
Measurement: association by literature curation

Genes (75):
PRKCE, ACTN1, SULT1A3, ADRA1B, ADRA2B, ADRB1, CHRNA7, CALCA, NOS2, MAPK1, SOD2, AOC1, RELA, IDH2, COMT, XDH, DLAT, AK2, GRK2, ADRB3, IL6, ADRA1D, HSPA8, HSF1, ADRB2,
PPP2R1A, PKM, FABP3, DBH, CRH, ADRA2A, CCL3, ITGA2, ATP5F1A, ABCC1, P2RY12, HSPA9, VDAC1, CSK, FH, ECHS1, P2RX7, DES, NTF3, SCT, PRDX6, CYCS, HSPB6, NFKB1, CASP3,
GRK5, TH, HSPA5, REN, FAS, ETFB, MAPK3, ADRA1A, ACO2, ADRA2C, PHB1, HADH, IL10, SUCLG2, INS, C1QBP, TNF, FASLG, SOD1, IL1B, MYL2, HSP90AB1, SLC22A3, AQP7, LIPE

Gene list: Epinephrine
Link: http://ctdbase.org/detail.go?type=chem&acc=D004837
